Organism: Rattus norvegicus
Source: miEAA, miRWalk GO mature

microRNAs (1):
- rno-miR-1-3p

microRNA set: GO2000810 regulation of tight junction assembly
